SEMA3C (Homo sapiens): relations recorded in curated interaction databases

SEMA3C interacts with C1QTNF7 (BioGRID) [PMID 33961781]; C1orf54 (BioGRID) [PMID 33961781]; CBLN4 (BioGRID) [PMID 33961781]; CCL3 (BioGRID) [PMID 33961781]; CCL3L1 (BioGRID) [PMID 33961781]; CCL3L3 (BioGRID) [PMID 33961781]; CFC1 (BioGRID) [PMID 33961781]; DNAJB9 (BioGRID) [PMID 33961781]; EDDM3B (BioGRID) [PMID 33961781]; EPDR1 (BioGRID) [PMID 33961781]; ESR1 (IntAct/BioGRID) [PMID 31527615]; ESR2 (BioGRID) [PMID 29509190]; FBXO2 (BioGRID) [PMID 33961781]; FIBIN (BioGRID) [PMID 33961781]; GPIHBP1 (BioGRID) [PMID 33961781]; HDGFL2 (BioGRID) [PMID 33961781]; HNF4A (BIND) [PMID 14988562]; IGFL3 (BioGRID) [PMID 33961781]; INS (BioGRID) [PMID 33961781]; LLCFC1 (BioGRID) [PMID 33961781]; LY86 (BioGRID) [PMID 33961781]; MFAP4 (BioGRID) [PMID 33961781]; NRP1 (HPRD) [PMID 9331348]; NRP2 (HPRD) [PMID 9331348]; PDGFRA (BioGRID) [PMID 33961781].
SEMA3C interacts with PDIA3 (IntAct/BioGRID) [PMID 30021884]; PRG2 (BioGRID) [PMID 33961781]; PTCH1 (BioGRID) [PMID 33961781]; RBM28 (BioGRID) [PMID 33961781]; RNF113A (BioGRID) [PMID 35819319]; RPL36AL (BioGRID) [PMID 33961781]; SCGB2A2 (IntAct/BioGRID) [PMID 28514442, 33961781]; SDC2 (IntAct/BioGRID) [PMID 28514442, 33961781]; SDF2L1 (BioGRID) [PMID 33961781]; SEMA3A (BioGRID) [PMID 33961781]; SEMA3D (BioGRID) [PMID 33961781]; SEMA3F (BioGRID) [PMID 33961781]; SIRPD (BioGRID) [PMID 33961781]; SLURP1 (BioGRID) [PMID 33961781]; SOX2 (BioGRID) [PMID 34732716]; SQSTM1 (BioGRID) [PMID 33545068]; ST14 (BioGRID) [PMID 33961781]; TGOLN2 (BioGRID) [PMID 35696571]; TMEM25 (BioGRID) [PMID 33961781]; TTC38 (BioGRID) [PMID 33961781]; VIRMA (BioGRID) [PMID 29507755]; VNN1 (BioGRID) [PMID 33961781]; ZZEF1 (BioGRID) [PMID 33961781].
SEMA3C is in a complex with NRP1 (CORUM) [PMID 15239958]; PLXND1 (CORUM) [PMID 15239958].